Set: MP_IMPAIRED_NEUTROPHIL_PHAGOCYTOSIS
Species: Mus musculus
Database: MSigDB 2026.2.Mm, Mammalian Phenotype Ontology
Description: reduced ability of neutrophils to internalize particulate matter
Exact source: MP:0002467

Members (14):
- Btk (Bruton agammaglobulinemia tyrosine kinase)
- Cd47 (CD47 antigen (Rh-related antigen, integrin-associated signal transducer))
- Clcn3 (chloride channel, voltage-sensitive 3)
- Clec4n (C-type lectin domain family 4, member n)
- Ffar2 (free fatty acid receptor 2)
- Itgam (integrin alpha M)
- Nckap1l (NCK associated protein 1 like)
- Nod2 (nucleotide-binding oligomerization domain containing 2)
- Padi4 (peptidyl arginine deiminase, type IV)
- Plau (plasminogen activator, urokinase)
- Plaur (plasminogen activator, urokinase receptor)
- Relb (Relb proto-oncogene, NFKB subunit)
- Syk (spleen tyrosine kinase)
- Tmem268 (transmembrane protein 268)
